Organism: Homo sapiens
Source: Gene Ontology annotations
Aspect: biological process
Evidence codes: EXP inferred from experiment; IMP mutant phenotype

Genes annotated directly (2):
- NEAT1 (nuclear paraspeckle assembly transcript 1): involved in, IMP PMID:19716791
- CDKN2A (cyclin dependent kinase inhibitor 2A): involved in, EXP PMID:10360174

Further genes annotated to more specific terms (14):
AFF2, DYRK3, ETS1, HABP4, HIPK2, PML, SERBP1, SRPK2, SUMO1P1, USP50, USPL1, VRK1, WRAP53, ZPR1

GO term: nuclear body organization
A process that is carried out at the cellular level which results in the assembly, arrangement of constituent parts, or disassembly of any of the extra-nucleolar nuclear domains usually visualized by confocal microscopy and fluorescent antibodies to specific proteins.
Identifier: GO:0030575
Synonyms: nuclear body organisation
Parent terms: is a nucleus organization
Child terms with annotated genes: Cajal body organization (4); PML body organization (6); nuclear speck organization (4)
